Organism: Rattus norvegicus
Source: Rat Genome Database disease ontology annotations
Evidence codes: ISO sequence orthology; ISS sequence or structural similarity

Genes annotated directly (1):
- Prpf3 (pre-mRNA processing factor 3): ISO from CTD; ISO from OMIM; ISO from ClinVar PMID:11773002; 1 more

Disease: retinitis pigmentosa 18
A retinitis pigmentosa that has material basis in mutation in the PRPF3 gene on chromosome 1q21.
Identifier: DOID:0110356
Synonyms: PRPF3-related condition; PRPF3-RELATED DISORDERS; RP18
Parent terms: is a autosomal dominant disease; is a retinitis pigmentosa
